Platelet Adhesion to exposed collagen
Rattus norvegicus, Reactome, Enrichment Map gene sets

Identifier: R-RNO-75892.1
Note: members projected from human orthologs

Genes (4):
Fcer1g, Fyn, Gp6, Lyn
